GO term: hydrogen peroxide transmembrane transport
Species: Rattus norvegicus
Database: Gene Ontology annotations
Description: The process in which H2O2 is transported across a membrane.
Identifier: GO:0080170
Synonyms: hydrogen peroxide membrane transport
Parent terms: is a transmembrane transport
Aspect: biological process
Evidence codes: IEA electronic annotation; IMP mutant phenotype; ISO sequence orthology; ISS sequence or structural similarity

Genes annotated directly (4):
- Aqp11 (aquaporin 11): involved in, ISS; ISO
- Aqp8 (aquaporin 8): involved in, IMP (has end location cytoplasm; has start location mitochondrion) PMID:31372390; IMP PMID:33892285; ISS; IEA; 1 more
- Aqp9 (aquaporin 9): involved in, IEA
- Aqp1 (aquaporin 1): involved in, IEA
